MRPL39 (Homo sapiens): relations recorded in curated interaction databases

MRPL39 interacts with ABT1 (BioGRID) [PMID 33961781]; ACAD9 (BioGRID) [PMID 32877691]; ARMC8 (IntAct/BioGRID) [PMID 26186194, 28514442, 33961781]; ATAD3A (IntAct) [PMID 22453275]; ATAD3B (IntAct) [PMID 22453275]; AUH (BioGRID) [PMID 32877691]; AURKAIP1 (IntAct/BioGRID) [PMID 29568061, 32737313]; BRCA1 (BioGRID) [PMID 34591612]; C1QBP (BioGRID) [PMID 32877691]; CAND1 (IntAct/BioGRID) [PMID 21145461]; CHCHD1 (IntAct/BioGRID) [PMID 32737313, 32877691]; COX15 (BioGRID) [PMID 32877691]; CS (BioGRID) [PMID 32877691]; CUL3 (IntAct/BioGRID) [PMID 21145461]; CYLD (BioGRID) [PMID 27591049]; DAP3 (IntAct) [PMID 32737313]; DLST (BioGRID) [PMID 22939629]; DNAJC15 (BioGRID) [PMID 33957083]; DUSP14 (BioGRID) [PMID 28675297]; ECM1 (BioGRID) [PMID 33961781]; EFTUD2 (BioGRID) [PMID 28515276]; ELAVL1 (BioGRID) [PMID 29395067]; EWSR1 (BioGRID) [PMID 35271311]; EXD2 (BioGRID) [PMID 32877691]; FAM120A (BioGRID) [PMID 33961781].
MRPL39 interacts with FASTKD2 (BioGRID) [PMID 32877691]; FASTKD5 (BioGRID) [PMID 32877691]; FBXO32 (BioGRID) [PMID 33462405]; GADD45GIP1 (IntAct/BioGRID) [PMID 25278503, 28892042, 32737313, 33961781]; GAN (BioGRID) [PMID 26460568]; GATD3 (BioGRID) [PMID 32877691]; GFM1 (IntAct/BioGRID) [PMID 32737313, 32877691]; GFM2 (BioGRID) [PMID 32877691]; GID4 (BioGRID) [PMID 26186194]; GNL3 (BioGRID) [PMID 33961781]; GON4L (BioGRID) [PMID 24981860]; GRSF1 (BioGRID) [PMID 32877691]; H1-6 (IntAct/BioGRID) [PMID 24981860]; H1-7 (BioGRID) [PMID 33961781]; HINT2 (BioGRID) [PMID 32877691]; HMG20A (BioGRID) [PMID 24981860]; HNRNPA1 (BioGRID) [PMID 25324306]; HNRNPU (BioGRID) [PMID 33961781]; HSCB (BioGRID) [PMID 33957083]; HSPA8 (BioGRID) [PMID 32687490]; HSPD1 (IntAct/BioGRID) [PMID 29568061]; IGF2BP3 (BioGRID) [PMID 33961781]; ILF3 (BioGRID) [PMID 22939629]; JUN (IntAct) [PMID 25609649]; KLF4 (IntAct/BioGRID) [PMID 35140242].
MRPL39 interacts with L1TD1 (IntAct) [PMID 25702638]; LAMTOR3 (BioGRID) [PMID 22939629]; LARP7 (BioGRID) [PMID 29845934]; LRPPRC (BioGRID) [PMID 32877691]; LRRK2 (IntAct/BioGRID) [PMID 31046837]; MAFB (BioGRID) [PMID 31822558]; MAK (IntAct/BioGRID) [PMID 32707033]; MALSU1 (IntAct/BioGRID) [PMID 26186194, 28514442, 28892042, 33961781]; MAST1 (IntAct/BioGRID) [PMID 32707033]; MCAT (BioGRID) [PMID 26186194, 33961781]; MCUB (BioGRID) [PMID 32877691]; MDH2 (BioGRID) [PMID 32877691]; METTL14 (BioGRID) [PMID 36597993]; METTL15 (BioGRID) [PMID 32877691]; METTL17 (BioGRID) [PMID 32877691]; MGST3 (IntAct) [PMID 29568061]; MIEF1 (IntAct) [PMID 28892042]; MIER1 (BioGRID) [PMID 24981860]; MRM1 (BioGRID) [PMID 29568061]; MRM3 (IntAct/BioGRID) [PMID 26186194, 28514442, 33961781]; MRPL1 (IntAct/BioGRID) [PMID 26186194, 26496610, 28514442, 33961781]; MRPL10 (IntAct/BioGRID) [PMID 25278503, 26186194, 28514442, 28892042, 32737313, 33961781]; MRPL11 (IntAct/BioGRID) [PMID 22939629, 25278503, 26186194, 28514442, 28892042, 32737313 and 3 more]; MRPL12 (IntAct/BioGRID) [PMID 28514442, 32737313, 33961781]; MRPL13 (IntAct/BioGRID) [PMID 22939629, 24981860, 25278503, 26186194, 28514442, 28892042 and 2 more].
MRPL39 interacts with MRPL14 (IntAct/BioGRID) [PMID 22939629, 25278503, 26186194, 28514442, 28892042, 32737313 and 1 more]; MRPL15 (IntAct/BioGRID) [PMID 22939629, 24981860, 25278503, 26186194, 28514442, 28892042 and 2 more]; MRPL16 (IntAct/BioGRID) [PMID 25278503, 26186194, 28514442, 28892042, 32737313, 33961781 and 1 more]; MRPL17 (IntAct/BioGRID) [PMID 24981860, 25278503, 26186194, 28514442, 28892042, 32737313 and 1 more]; MRPL18 (IntAct/BioGRID) [PMID 24981860, 25278503, 26186194, 28514442, 28892042, 33961781]; MRPL19 (IntAct/BioGRID) [PMID 22939629, 24981860, 25278503, 26186194, 28514442, 28892042 and 2 more]; MRPL2 (IntAct/BioGRID) [PMID 25278503, 26186194, 26344197, 28514442, 28892042, 32737313 and 1 more]; MRPL20 (IntAct/BioGRID) [PMID 25278503, 26186194, 28514442, 28892042, 32737313, 33961781]; MRPL21 (IntAct/BioGRID) [PMID 24981860, 25278503, 26186194, 28892042, 32737313, 33961781]; MRPL22 (IntAct/BioGRID) [PMID 25278503, 26186194, 28514442, 28892042, 33961781]; MRPL23 (IntAct/BioGRID) [PMID 25278503, 26186194, 28892042, 32737313, 33961781]; MRPL24 (IntAct/BioGRID) [PMID 22939629, 25278503, 26186194, 28514442, 28892042, 32737313 and 1 more]; MRPL27 (IntAct/BioGRID) [PMID 24981860, 25278503, 26186194, 28514442, 28892042, 32737313 and 1 more]; MRPL28 (IntAct/BioGRID) [PMID 24981860, 25278503, 26186194, 26344197, 28514442, 28892042 and 2 more]; MRPL3 (IntAct/BioGRID) [PMID 22939629, 24981860, 25278503, 26186194, 28514442, 28892042 and 3 more]; MRPL30 (IntAct/BioGRID) [PMID 25278503, 26186194, 28514442, 28892042, 32737313, 33961781]; MRPL32 (IntAct/BioGRID) [PMID 22939629, 25278503, 26186194, 28514442, 28892042, 32737313 and 1 more]; MRPL33 (IntAct/BioGRID) [PMID 25278503, 28892042, 32737313, 33961781]; MRPL34 (IntAct/BioGRID) [PMID 25278503, 26186194, 28514442, 28892042, 32737313, 33961781]; MRPL35 (IntAct/BioGRID) [PMID 25278503, 26186194, 28514442, 28892042, 32737313, 33961781]; MRPL36 (IntAct) [PMID 25278503, 28892042, 32737313]; MRPL37 (IntAct/BioGRID) [PMID 22939629, 25278503, 26186194, 26344197, 28892042, 32737313 and 1 more]; MRPL38 (IntAct/BioGRID) [PMID 22939629, 24981860, 25278503, 26186194, 28514442, 28892042 and 2 more]; MRPL4 (IntAct/BioGRID) [PMID 24981860, 25278503, 26186194, 28514442, 28892042, 32737313 and 1 more]; MRPL40 (IntAct/BioGRID) [PMID 22939629, 25278503, 26186194, 28514442, 28892042, 32737313 and 2 more].
MRPL39 interacts with MRPL41 (IntAct/BioGRID) [PMID 25278503, 26186194, 28514442, 28892042, 32737313, 33961781]; MRPL42 (IntAct/BioGRID) [PMID 25278503, 26186194, 28514442, 28892042, 32737313, 33961781]; MRPL43 (IntAct/BioGRID) [PMID 24981860, 25278503, 26186194, 28892042, 32737313]; MRPL44 (IntAct/BioGRID) [PMID 22939629, 24981860, 25278503, 26186194, 28514442, 28892042 and 2 more]; MRPL45 (IntAct/BioGRID) [PMID 24981860, 25278503, 26186194, 26344197, 28514442, 28892042 and 2 more]; MRPL46 (IntAct/BioGRID) [PMID 25278503, 26186194, 26344197, 28514442, 28892042, 32737313 and 1 more]; MRPL47 (IntAct/BioGRID) [PMID 25278503, 26186194, 28514442, 28892042, 32737313, 33961781]; MRPL48 (IntAct/BioGRID) [PMID 25278503, 26186194, 28514442, 28892042, 32737313, 33961781]; MRPL49 (IntAct/BioGRID) [PMID 22939629, 24981860, 25278503, 26186194, 28514442, 28892042 and 2 more]; MRPL50 (IntAct/BioGRID) [PMID 24981860, 25278503, 26186194, 26496610, 28514442, 28892042 and 2 more]; MRPL51 (IntAct/BioGRID) [PMID 25278503, 26186194, 28514442, 28892042, 32737313, 33961781]; MRPL52 (IntAct/BioGRID) [PMID 22939629, 25278503, 28892042, 33961781]; MRPL53 (IntAct/BioGRID) [PMID 25278503, 28892042, 32737313, 33961781]; MRPL54 (IntAct/BioGRID) [PMID 28892042, 32737313, 35831314]; MRPL55 (IntAct/BioGRID) [PMID 22939629, 26186194, 28514442, 28892042, 32737313, 33961781]; MRPL57 (IntAct/BioGRID) [PMID 25278503, 26186194, 28514442, 28892042, 32737313, 33961781]; MRPL58 (IntAct/BioGRID) [PMID 20186120, 22939629, 25278503, 26186194, 26344197, 28514442 and 4 more]; MRPL9 (IntAct/BioGRID) [PMID 22939629, 25278503, 26186194, 26344197, 26496610, 28892042 and 2 more]; MRPS10 (IntAct) [PMID 32737313]; MRPS11 (IntAct) [PMID 32737313]; MRPS12 (IntAct/BioGRID) [PMID 32737313, 32877691]; MRPS14 (IntAct) [PMID 32737313]; MRPS15 (IntAct) [PMID 32737313]; MRPS16 (IntAct) [PMID 32737313]; MRPS17 (IntAct) [PMID 32737313].
MRPL39 interacts with MRPS18A (IntAct/BioGRID) [PMID 24981860, 25278503, 26186194, 28514442, 28892042, 32737313 and 1 more]; MRPS18B (IntAct) [PMID 32737313]; MRPS18C (IntAct) [PMID 32737313]; MRPS2 (IntAct) [PMID 32737313]; MRPS21 (IntAct) [PMID 32737313]; MRPS22 (IntAct) [PMID 32737313]; MRPS23 (IntAct) [PMID 32737313]; MRPS24 (IntAct) [PMID 32737313]; MRPS25 (IntAct) [PMID 32737313]; MRPS26 (IntAct/BioGRID) [PMID 32737313, 32877691]; MRPS27 (IntAct) [PMID 32737313]; MRPS28 (IntAct) [PMID 32737313]; MRPS30 (IntAct/BioGRID) [PMID 25278503, 26186194, 28514442, 28892042, 32737313, 33961781]; MRPS31 (IntAct) [PMID 32737313]; MRPS33 (IntAct) [PMID 32737313]; MRPS34 (IntAct) [PMID 32737313]; MRPS35 (IntAct) [PMID 32737313]; MRPS5 (IntAct) [PMID 32737313]; MRPS6 (IntAct) [PMID 32737313]; MRPS7 (IntAct) [PMID 32737313]; MRPS9 (IntAct/BioGRID) [PMID 22939629, 32737313]; MRRF (BioGRID) [PMID 32877691]; MTARC1 (BioGRID) [PMID 22939629]; MTDH (BioGRID) [PMID 22199357]; MTERF3 (IntAct/BioGRID) [PMID 26186194, 28514442, 32877691, 33961781].
MRPL39 interacts with MTG1 (BioGRID) [PMID 32877691]; MTG2 (BioGRID) [PMID 32877691]; MTIF2 (BioGRID) [PMID 32877691]; MTIF3 (BioGRID) [PMID 32877691]; MTRES1 (BioGRID) [PMID 32877691]; MTRF1 (BioGRID) [PMID 32877691]; MTRF1L (BioGRID) [PMID 32877691]; MTRFR (BioGRID) [PMID 32877691]; MYC (BioGRID) [PMID 35013218]; MYCN (BioGRID) [PMID 35013218]; NAP1L4 (BioGRID) [PMID 24981860]; NDUFAB1 (IntAct) [PMID 28892042]; NFATC2 (BioGRID) [PMID 27637333]; NGRN (IntAct/BioGRID) [PMID 26186194, 28514442, 32877691, 33961781]; NHP2 (BioGRID) [PMID 24981860]; NONO (BioGRID) [PMID 22939629]; NPM1 (BioGRID) [PMID 23402259, 35271311]; NR2C2 (BioGRID) [PMID 30463901]; NTRK1 (BioGRID) [PMID 25921289]; PAK5 (IntAct/BioGRID) [PMID 28514442, 33961781]; PALLD (BioGRID) [PMID 33961781]; PAN2 (IntAct/BioGRID) [PMID 19615732]; PDK1 (IntAct/BioGRID) [PMID 29568061]; PHF14 (BioGRID) [PMID 24981860]; PLEKHA4 (BioGRID) [PMID 31091453].
MRPL39 interacts with PMPCA (BioGRID) [PMID 32877691]; PMPCB (BioGRID) [PMID 32877691]; PRKCI (IntAct/BioGRID) [PMID 31980649]; PRKCZ (BioGRID) [PMID 29491746]; PRKN (BioGRID) [PMID 35256949]; PRR3 (BioGRID) [PMID 33961781]; PTCD1 (IntAct/BioGRID) [PMID 26186194, 28514442, 33961781]; PTCD3 (IntAct) [PMID 32737313]; RANBP10 (BioGRID) [PMID 26186194]; RARA (BioGRID) [PMID 23402259, 35271311]; RBM39 (BioGRID) [PMID 28302793]; RBMS2 (BioGRID) [PMID 33961781]; RC3H1 (BioGRID) [PMID 30209976]; RECQL4 (BioGRID) [PMID 29229926]; RHOG (BioGRID) [PMID 31871319]; RMND5A (BioGRID) [PMID 29911972]; RPL10 (BioGRID) [PMID 33961781]; RPL17 (BioGRID) [PMID 33961781]; RPL19 (BioGRID) [PMID 33961781]; RPL27A (BioGRID) [PMID 33961781]; RPL37 (BioGRID) [PMID 33961781]; RPL6 (BioGRID) [PMID 33961781]; RPUSD3 (BioGRID) [PMID 26186194]; RPUSD4 (IntAct/BioGRID) [PMID 28514442, 32877691, 33961781]; S100A7 (BioGRID) [PMID 33961781].
MRPL39 interacts with S100A7A (BioGRID) [PMID 33961781]; SERBP1 (BioGRID) [PMID 28695742]; SERPINB3 (BioGRID) [PMID 33961781]; SERPINB4 (BioGRID) [PMID 33961781]; SIRT4 (IntAct) [PMID 25525879]; SNRNP70 (BioGRID) [PMID 29802200]; SOX2 (IntAct/BioGRID) [PMID 23667531]; SRSF10 (BioGRID) [PMID 24981860, 34316707]; SRSF3 (BioGRID) [PMID 33961781]; SSBP1 (IntAct/BioGRID) [PMID 22453275, 32877691]; SURF1 (BioGRID) [PMID 32877691]; TACO1 (BioGRID) [PMID 32877691]; TBRG4 (BioGRID) [PMID 32877691]; TCF3 (BioGRID) [PMID 22354994]; TEFM (IntAct) [PMID 21278163]; TEKT2 (IntAct/BioGRID) [PMID 27173435]; TFAM (IntAct) [PMID 22453275]; TMEM70 (BioGRID) [PMID 32877691]; TP53 (BioGRID) [PMID 23443559]; TRA2A (BioGRID) [PMID 24981860]; TRA2B (BioGRID) [PMID 24981860]; TRIM67 (BioGRID) [PMID 36215168]; TRMT61B (IntAct/BioGRID) [PMID 29568061]; TRUB2 (IntAct/BioGRID) [PMID 26186194, 28514442, 32877691, 33961781]; TSFM (BioGRID) [PMID 32877691].
MRPL39 interacts with TSR1 (BioGRID) [PMID 22939629]; TUFM (BioGRID) [PMID 32877691]; UBE2M (BioGRID) [PMID 28581483]; USP32 (IntAct/BioGRID) [PMID 19615732]; UTP25 (BioGRID) [PMID 24981860]; VCP (BioGRID) [PMID 29540532]; VIRMA (BioGRID) [PMID 29507755]; XRN2 (BioGRID) [PMID 29395067]; YARS2 (IntAct/BioGRID) [PMID 26186194, 28514442, 33961781]; YBX1 (BioGRID) [PMID 33961781]; YBX2 (BioGRID) [PMID 33961781]; ZC3HAV1 (BioGRID) [PMID 29395067]; ZRANB1 (BioGRID) [PMID 35944360].
MRPL39 is in a complex with DAP3 (CORUM) [PMID 14681386]; GADD45GIP1 (IntAct) [PMID 14681455, 25838379, 26789594, 27023846]; KGD4 (CORUM) [PMID 14681386]; LACTB (CORUM) [PMID 14681386]; MRPL1 (IntAct/CORUM) [PMID 14681386, 14681455, 25838379, 26789594, 27023846]; MRPL10 (IntAct/CORUM) [PMID 14681386, 14681455, 25838379, 26789594, 27023846]; MRPL11 (IntAct/CORUM) [PMID 14681386, 14681455, 25838379, 26789594, 27023846]; MRPL12 (IntAct/CORUM) [PMID 14681386, 14681455, 25838379, 26789594, 27023846]; MRPL13 (IntAct/CORUM) [PMID 14681386, 14681455, 25838379, 26789594, 27023846]; MRPL14 (IntAct/CORUM) [PMID 14681386, 14681455, 25838379, 26789594, 27023846]; MRPL15 (IntAct/CORUM) [PMID 14681386, 14681455, 25838379, 26789594, 27023846]; MRPL16 (IntAct/CORUM) [PMID 14681386, 14681455, 25838379, 26789594, 27023846]; MRPL17 (IntAct/CORUM) [PMID 14681386, 14681455, 25838379, 26789594, 27023846]; MRPL18 (IntAct/CORUM) [PMID 14681386, 14681455, 25838379, 26789594, 27023846]; MRPL19 (IntAct/CORUM) [PMID 14681386, 14681455, 25838379, 26789594, 27023846]; MRPL2 (IntAct/CORUM) [PMID 14681386, 14681455, 25838379, 26789594, 27023846]; MRPL20 (IntAct/CORUM) [PMID 14681386, 14681455, 25838379, 26789594, 27023846]; MRPL21 (IntAct/CORUM) [PMID 14681386, 14681455, 25838379, 26789594, 27023846]; MRPL22 (IntAct/CORUM) [PMID 14681386, 14681455, 25838379, 26789594, 27023846]; MRPL23 (IntAct/CORUM) [PMID 14681386, 14681455, 25838379, 26789594, 27023846]; MRPL24 (IntAct/CORUM) [PMID 14681386, 14681455, 25838379, 26789594, 27023846]; MRPL27 (IntAct/CORUM) [PMID 14681386, 14681455, 25838379, 26789594, 27023846]; MRPL28 (IntAct/CORUM) [PMID 14681386, 14681455, 25838379, 26789594, 27023846]; MRPL3 (IntAct/CORUM) [PMID 14681386, 14681455, 25838379, 26789594, 27023846]; MRPL30 (IntAct/CORUM) [PMID 14681386, 14681455, 25838379, 26789594, 27023846].
MRPL39 is in a complex with MRPL32 (IntAct/CORUM) [PMID 14681386, 14681455, 25838379, 26789594, 27023846]; MRPL33 (IntAct/CORUM) [PMID 14681386, 14681455, 25838379, 26789594, 27023846]; MRPL34 (IntAct/CORUM) [PMID 14681386, 14681455, 25838379, 26789594, 27023846]; MRPL35 (IntAct/CORUM) [PMID 14681386, 14681455, 25838379, 26789594, 27023846]; MRPL36 (IntAct/CORUM) [PMID 14681386, 14681455, 25838379, 26789594, 27023846]; MRPL37 (IntAct/CORUM) [PMID 14681386, 14681455, 25838379, 26789594, 27023846]; MRPL38 (IntAct/CORUM) [PMID 14681386, 14681455, 25838379, 26789594, 27023846]; MRPL4 (IntAct/CORUM) [PMID 14681386, 14681455, 25838379, 26789594, 27023846]; MRPL40 (IntAct/CORUM) [PMID 14681386, 14681455, 25838379, 26789594, 27023846]; MRPL41 (IntAct/CORUM) [PMID 14681386, 14681455, 25838379, 26789594, 27023846]; MRPL42 (IntAct/CORUM) [PMID 14681386, 14681455, 25838379, 26789594, 27023846]; MRPL43 (IntAct/CORUM) [PMID 14681386, 14681455, 25838379, 26789594, 27023846]; MRPL44 (IntAct/CORUM) [PMID 14681386, 14681455, 25838379, 26789594, 27023846]; MRPL45 (IntAct/CORUM) [PMID 14681386, 14681455, 25838379, 26789594, 27023846]; MRPL46 (IntAct/CORUM) [PMID 14681386, 14681455, 25838379, 26789594, 27023846]; MRPL47 (IntAct/CORUM) [PMID 14681386, 14681455, 25838379, 26789594, 27023846]; MRPL48 (IntAct/CORUM) [PMID 14681386, 14681455, 25838379, 26789594, 27023846]; MRPL49 (IntAct/CORUM) [PMID 14681386, 14681455, 25838379, 26789594, 27023846]; MRPL50 (IntAct/CORUM) [PMID 14681386, 14681455, 25838379, 26789594, 27023846]; MRPL51 (IntAct/CORUM) [PMID 14681386, 14681455, 25838379, 26789594, 27023846]; MRPL52 (IntAct/CORUM) [PMID 14681386, 14681455, 25838379, 26789594, 27023846]; MRPL53 (IntAct/CORUM) [PMID 14681386, 14681455, 25838379, 26789594, 27023846]; MRPL54 (IntAct/CORUM) [PMID 14681386, 14681455, 25838379, 26789594, 27023846]; MRPL55 (IntAct/CORUM) [PMID 14681386, 14681455, 25838379, 26789594, 27023846]; MRPL57 (IntAct) [PMID 14681455, 25838379, 26789594, 27023846].
MRPL39 is in a complex with MRPL58 (IntAct) [PMID 14681455, 25838379, 26789594, 27023846]; MRPL9 (IntAct/CORUM) [PMID 14681386, 14681455, 25838379, 26789594, 27023846]; MRPS10 (CORUM) [PMID 14681386]; MRPS11 (CORUM) [PMID 14681386]; MRPS12 (CORUM) [PMID 14681386]; MRPS14 (CORUM) [PMID 14681386]; MRPS15 (CORUM) [PMID 14681386]; MRPS16 (CORUM) [PMID 14681386]; MRPS17 (CORUM) [PMID 14681386]; MRPS18A (IntAct/CORUM) [PMID 14681386, 14681455, 25838379, 26789594, 27023846]; MRPS18B (CORUM) [PMID 14681386]; MRPS18C (CORUM) [PMID 14681386]; MRPS2 (CORUM) [PMID 14681386]; MRPS21 (CORUM) [PMID 14681386]; MRPS22 (CORUM) [PMID 14681386]; MRPS23 (CORUM) [PMID 14681386]; MRPS24 (CORUM) [PMID 14681386]; MRPS25 (CORUM) [PMID 14681386]; MRPS26 (CORUM) [PMID 14681386]; MRPS27 (CORUM) [PMID 14681386]; MRPS28 (CORUM) [PMID 14681386]; MRPS30 (IntAct/CORUM) [PMID 14681386, 14681455, 25838379, 26789594, 27023846]; MRPS31 (CORUM) [PMID 14681386]; MRPS33 (CORUM) [PMID 14681386]; MRPS34 (CORUM) [PMID 14681386].
MRPL39 is in a complex with MRPS35 (CORUM) [PMID 14681386]; MRPS5 (CORUM) [PMID 14681386]; MRPS6 (CORUM) [PMID 14681386]; MRPS7 (CORUM) [PMID 14681386]; MRPS9 (CORUM) [PMID 14681386].